# retinitis pigmentosa 35

Organism: Xenopus tropicalis
Source: Alliance of Genome Resources disease annotations
Evidence codes: IEA electronic annotation

A retinitis pigmentosa that has material basis in mutation in the SEMA4A gene on chromosome 1q22.

Associated genes (1):
- sema4a (sema domain, immunoglobulin domain (Ig), transmembrane domain (TM) and short cytoplasmic domain, (semaphorin) 4A): implicated via orthology, IEA based on SEMA4A (Hsa)

Identifier: DOID:0110357
Synonyms: RP35
Parent terms: is a autosomal dominant disease; is a autosomal recessive disease; is a retinitis pigmentosa
